Phenotype: increased duration of mitotic S phase
Species: Schizosaccharomyces pombe
Database: PomBase single-locus phenotype annotations
Description: A cellular process phenotype in which the duration of progression through S phase of the mitotic cell cycle is longer than normal.
Identifier: FYPO:0000614
Synonyms: increased duration of mitotic S phase during vegetative growth; increased duration of S phase during mitotic cell cycle; prolonged mitotic S phase
Parent terms: is a abnormal mitotic S phase progression; is a increased duration of mitotic cell cycle phase

Genes whose perturbation gives this phenotype (40):
- cdc18 (MCM loader): cdc18-DEAD (amino_acid_mutation, Not assayed or wild type, Flow cytometry data) PMID:11030343; cdc18-15 (amino_acid_mutation, Not assayed or wild type, Flow cytometry data) PMID:11030343; cdc18-57 (amino_acid_mutation, Not assayed or wild type, Flow cytometry data) PMID:11030343
- cdc20 (DNA polymerase epsilon catalytic subunit Cdc20): cdc20-deltaN-term (partial_amino_acid_deletion, Not assayed or wild type, Flow cytometry data) PMID:11416129; cdc20-P287R (amino_acid_mutation, Not assayed or wild type, Flow cytometry data) PMID:34228709
- cdc22 (ribonucleoside reductase large subunit Cdc22): cdc22-D57N (amino_acid_mutation, Not assayed or wild type, Flow cytometry data) PMID:28903048
- cdc23 (MCM-associated protein Mcm10): cdc23-M36 (amino_acid_mutation, Not assayed or wild type, Flow cytometry data) PMID:11606526
- cdc45 (DNA replication pre-initiation complex subunit Cdc45): cdc45-3A (amino_acid_mutation, Not assayed or wild type, Flow cytometry data) PMID:34108240; cdc45-3D (amino_acid_mutation, Not assayed or wild type, Flow cytometry data) PMID:34108240
- cdc6 (DNA-directed DNA polymerase delta Cdc6): cdc6-ts3 (amino_acid_mutation, Not assayed or wild type, Flow cytometry data) PMID:9348105; cdc6-ts3 (amino_acid_mutation, Not assayed or wild type, microscopy) PMID:9154809
- cds1 (replication checkpoint kinase cds1): cds1delta (deletion, Flow cytometry data) PMID:12062100
- cnd2 (condensin complex non-SMC subunit Cnd2): cnd2-1 (amino_acid_mutation, Not assayed or wild type, microscopy) PMID:12000964
- dfp1 (Hsk1-Dfp1 kinase complex regulatory subunit Dfp1): dfp1delta (deletion, Flow cytometry data) PMID:10411894
- dna2 (DNA replication endonuclease-helicase Dna2): dna2::ura4+ (disruption, Null, Flow cytometry data) PMID:10880469; dna2-C1 (amino_acid_mutation, Not assayed or wild type, Flow cytometry data) PMID:10880469; dna2-C2 (amino_acid_mutation, Not assayed or wild type, Flow cytometry data) PMID:10880469
- dpb2 (DNA polymerase epsilon catalytic subunit B Dpb2): dpb2+ (wild_type, Knockdown, Flow cytometry data) PMID:12925774
- dpb3 (DNA polymerase epsilon Dpb3): dpb3delta (deletion, Flow cytometry data) PMID:29109278
- dpb4 (DNA polymerase epsilon subunit Dpb4): dpb4delta (deletion, Flow cytometry data) PMID:29109278
- hst4 (histone deacetylase, Sirtuin family, NAD-dependent Hst4): hst4-4SA (amino_acid_mutation, Not assayed or wild type, Flow cytometry data) PMID:34608864
- mcl1 (DNA polymerase alpha accessory factor Mcl1): mcl1-1 (partial_amino_acid_deletion, Not assayed or wild type, Flow cytometry data) PMID:12455694
- mcm2 (MCM DNA helicase complex subunit Mcm2): mcm2delta (deletion, Flow cytometry data) PMID:7876346; mcm2delta::his3+ (disruption, Null, Flow cytometry data) PMID:9914167; nda1-KM376 (unknown, Not assayed or wild type, Flow cytometry data) PMID:7876346
- mcm4 (MCM DNA helicase complex subunit Mcm4): mcm4-KR (amino_acid_mutation, Overexpression, Flow cytometry data) PMID:11973289; mcm4delta::his3+ (disruption, Null, Flow cytometry data) PMID:9914167; mcm4+ (wild_type, Overexpression, Flow cytometry data) PMID:11973289; 4 more
- mcm5 (MCM DNA helicase complex subunit Mcm5): mcm5delta::his3+ (disruption, Null, Flow cytometry data) PMID:9914167
- mcm6 (MCM DNA helicase complex subunit Mcm6): mcm6delta::his3+ (disruption, Null, Flow cytometry data) PMID:9914167
- mcm7 (DNA replication licensing factor Mcm7): mcm7delta::his3+ (disruption, Null, Flow cytometry data) PMID:11606526; mcm7-98 (nucleotide_mutation, Not assayed or wild type, Flow cytometry data) PMID:11606526
- mst1 (histone acetyltransferase, KAT5 family Mst1): mst1-L344S (amino_acid_mutation, Not assayed or wild type, Flow cytometry data) PMID:30992049
- noc3 (Noc2p-Noc3p complex subunit Noc3): noc3delta (deletion, Flow cytometry data) PMID:18606828
- nup132 (nucleoporin, WD repeat Nup132): nup132delta (deletion, Flow cytometry data) PMID:33159083; nup132delta (deletion, gel electrophoresis) PMID:33159083
- orc1 (origin recognition complex subunit Orc1): rid1-1 (nucleotide_mutation, Not assayed or wild type, Flow cytometry data) PMID:20799962
- pli1 (SUMO E3 ligase Pli1): pli1delta (deletion, Flow cytometry data) PMID:33159083
- pmt3 (small ubiquitin-like modifier pmt3): pmt3-KallR (amino_acid_mutation, Not assayed or wild type, Flow cytometry data) PMID:41330900
- pol1 (DNA-directed DNA polymerase alpha catalytic subunit POL1): pol1delta (deletion, Flow cytometry data) PMID:8537450; swi7-H4 (unknown, Not assayed or wild type, Flow cytometry data) PMID:12514100
- psf2 (GINS complex subunit Psf2): psf2-209 (amino_acid_mutation, Not assayed or wild type, Flow cytometry data) PMID:15466421
- rad4 (BRCT domain protein Rad4): cut5-T401 (amino_acid_mutation, Not assayed or wild type, Flow cytometry data) PMID:8343962
- rna14 (cleavage and polyadenylation specificity factor complex subunit Rna14): rna14-11 (amino_acid_mutation, Not assayed or wild type, Flow cytometry data) PMID:26581324
- scn1 (tRNA-Ala): scn1-17 (nucleotide_mutation, Not assayed or wild type, Flow cytometry data) PMID:15126629
- set2 (histone lysine H3-K36 methyltransferase Set2): set2-R255G (amino_acid_mutation, Not assayed or wild type, Flow cytometry data) PMID:28903048; set2delta (deletion, Flow cytometry data) PMID:28903048
- sld3 (DNA replication pre-initiation complex subunit Sld3): sld3-10 (amino_acid_mutation, Not assayed or wild type, Flow cytometry data) PMID:12006645
- spd1 (ribonucleotide reductase (RNR) inhibitor): spd1+ (wild_type, Overexpression, microscopy) PMID:24652833
- spd2 (ribonucleotide reductase (RNR) inhibitor family): spd2+ (wild_type, Overexpression, microscopy) PMID:24652833
- SPOM_SPAC9.02C (polyamine N-acetyltransferase): SPAC9.02cdelta (deletion, Flow cytometry data) PMID:27188733
- spp2 (DNA primase large subunit Spp2): spp2-9 (unknown, Not assayed or wild type, Flow cytometry data) PMID:11027257; spp2-8 (unknown, Not assayed or wild type, Flow cytometry data) PMID:11027257
- swi1 (replication fork protection complex subunit Swi1): swi1delta (deletion, Flow cytometry data) PMID:30992049
- trx1 (thioredoxin Trx1): trx1delta (deletion, Flow cytometry data) PMID:28640807
- vid21 (NuA4 histone acetyltransferase complex scaffold subunit Vid21/Eaf1): vid21+ (wild_type, Knockdown, Flow cytometry data) PMID:30992049
